Organism: Caenorhabditis elegans
Source: Gene Ontology annotations
Aspect: biological process
Evidence codes: IBA biological aspect of ancestor

Genes annotated directly: involved in, IBA (4):
- let-363 (Target of rapamycin homolog)
- sinh-1 (Stress-activated map kinase-interacting protein 1 homolog)
- rict-1 (RICTOR_N domain-containing protein;Rapamycin-insensitive companion of mTOR domain-containing protein)
- C16C2.4 (BSD domain-containing protein)

GO term: TORC2 signaling
A series of intracellular molecular signals mediated by TORC2; TOR (rapamycin-insensitive companion of TOR) in complex with at least Rictor (regulatory-associated protein of TOR), or orthologs of, and other signaling components.
Identifier: GO:0038203
Synonyms: TORC2 signal transduction
Parent terms: is a TOR signaling
